Organism: Mus musculus
Source: DIANA-TarBase v9

Targets supported by HITS-CLIP (1):
- Dock8 (dedicator of cytokinesis 8)

microRNA: mmu-miR-7081-5p
